# CDK7 (cyclin dependent kinase 7)

Organism: Homo sapiens
Source: ChIP-Atlas target genes
Method: ChIP-seq peaks within 1 kb of the transcription start site, averaged over public experiments; at most 1,000 genes are listed

Genes ranked by mean peak score (1000):
WDR74, C12orf57, POLDIP3, SIRT4, TTI2, HERPUD1, H2AX, H1-3, H4C15, H4C14, H1-2, DNAJB4, MKNK2, MTRNR2L8, SAR1B, UBE2S, EIF4A2, H1-4, H3C15, H3C14, RCC1, H4C3, SRSF6, H4C12, BTG1,
NPAS4, RGPD2, RGPD1, H3C8, H2AC19, H2AC18, AMD1, RPL3, H2BC4, H2AC6, CSKMT, C11orf98, H2BC11, H2AC11, MTRNR2L2, ANP32E, H4C11, H4C8, H3C2, RPLP1, PRDX1, COPS4, NDUFAF1, H2BC21, H2AC20,
RBM34, GADD45B, SRSF2, MFSD11, GAPDH, IER5, PARP2, GET4, TUBB4B, SFPQ, H2AC21, LAMP1, PRMT2IP, OAZ1, KAT6A, AP3S2, WASHC2A, H2BC18, MRPS18B, ZBTB4, POLR2A, SKP1, WASHC2C, ZNFX1, H2BC26,
H2AC25, HEXIM1, MRPL39, H4C9, TOB1, NR1H3, ACP2, H2BC5, TUBA1C, RPS27, PBLD, HNRNPH3, H4C4, MAT2A, SLC3A2, H4C2, GTF3C3, ZBTB37, RPL24, RPS12, CHEK1, NDUFS2, TFRC, H2BC12, H2AC12,
H3C4, H2BC7, H2AC7, PABPC4, ERN1, SRSF3, RPL23, RPS3A, H4C5, MCOLN1, VPS25, ZNF574, EEF1A1, H3C1, B2M, WDR1, DNAJB1, H2BC8, H2AC8, TENT5C, PTMA, HSPA8, CXCR4, BRD2, MTHFD2,
PABPC1, H2BC14, H2AC14, CCNC, TATDN3, NSL1, RPS6, RPL36, RPL41, GTF2H2C_2, MNAT1, H1-10, HNRNPH1, MTRFR, RPS7, RPL31, SLC30A1, DNAJA1, APTX, GTF2H2C, CCNL1, RPS3, MITD1, TPI1, SCNM1,
LYSMD1, SOD1, TRA2A, GBA1, SEPTIN7, RPLP0, ZNF124, ARL15, FASTKD4, RPL13, NPM1, PPM1G, MCL1, ICE2, H2BC13, H2AC13, SOCS1, SPRTN, EXOC8, CXXC1, H2BC17, H2AC17, SLMAP, RPL13A, TUBA1B,
SDE2, PLEKHM3, EIF4A3, MRPL1, EIF2D, H1-5, DDX50, ALG10B, H4C1, RRP15, OAT, XRCC5, ZNF106, EIF4A1, INTS5, NXF1, LRP6, SPTAN1, CSRNP2, SSBP1, SLC25A4, PRKAG1, HSP90AB1, RPS8, MTF2,
ABTB1, RPL22L1, MPDU1, LOC100996842, EIF3G, RACK1, JUND, SRSF7, NUF2, STX18, ZNF484, BMS1, RPS20, NOM1, MTRNR2L9, DNTTIP2, FUS, USF1, H3C11, SGK1, POLR2J3, CRTC1, TBC1D19, NUDT1, MRM2,
COMMD4, NUP188, DOLK, TJAP1, LEMD2, NGRN, NUP133, RPL34, RPL29, HEXA, TRIM28, NOP53, MT1X, SYP, RBM28, DRAP1, C11orf68, LAX1, ETAA1, DDX1, DUSP1, H3-3B, SFR1, IER5L, UFC1,
TOR1AIP1, TRAF7, ZNF770, C19orf48P, SELENOT, CCDC124, ACTB, SNRPE, TAF4, SSBP2, MARS2, NME1-NME2, NME1, RSL1D1, NDUFB5, MRPL47, IRF4, IDH3B, KLHL20, MIS18A, PSMB4, ANAPC5, GTF3C5, GTF3C6, ADI1,
PRKCSH, ODAD3, ZNF207, PSMF1, RPL28, ZFP36, TMEM209, ZC3H6, CCDC174, TTC23, LRRC28, SNRPC, PPM1D, NUFIP2, RPS5, CALM1, RPL10A, MRPL27, EME1, PHB2, DDX6, DRG2, TMEM18, SF3B3, SLX9,
COG4, TOB2, GTF2H2, GNPAT, FSAF1, MRPS18C, HELQ, ELP3, H3C3, ZNF747, CPPED1, NDUFS3, KBTBD4, TSR3, ID2, GNPTG, TAF15, ZFAND2B, NUP107, MAPK6, H3C7, H2BC9, TMEM101, TUFT1, KCTD5,
RPL26L1, PACSIN2, NOTCH2NLC, MTRNR2L10, RPL7A, MED22, TOMM22, ALDH9A1, RPS28, NDUFA7, NUP54, RPL5, KANSL2, NASP, H3C10, DCP1A, WDR4, ZNF830, CCT6B, FTL, INTS12, GSTCD, COMMD1, ATP5PO, DDX39B,
INSIG1, BSG, RPUSD4, SIRAL1, TANK, POLR1E, GTF2B, INTS6, DOHH, ZC3HAV1, YWHAE, NUP214, MBTPS2, CIRBP, TAF1D, BKGD, BRK1, USP21, DRC8, PPP1R8, OSCAR, NDUFA3, RAD54L2, TIGD5, RPS15A,
EEF1D, USE1, SLC35F5, TRDMT1, SEC24C, RPL10, POLR3B, CBFB, TAF12, DHX9, AFTPH, RPP25L, TRIP4, NDUFAF3, DALRD3, TOLLIP, ANKRD40, HASPIN, HEMK2, TSPAN17, TOMM7, CD81, PPP1R15A, ZC3H12A, RPS15,
ATR, SF3A3, CLCN7, ZCCHC4, CDC37L1, POLA2, RPS11, SUPT7L, SLC4A1AP, GAA, COPS6, AAR2, RBM8A, NELFA, TRA2B, RHOB, PRDX3, TAB1, RPL6, NOTCH2NLB, MYO9B, HAUS8, AGK, EIF3E, METTL9,
XTBD1, SAP18, RPL15, NKIRAS1, PRRG2, NOSIP, MCU, EEF1G, ANKRD26, RBM12, CPNE1, VPS33B, KCTD13, PPP4R3A, ADM, TEN1, METTL3, CRADD, ACOX1, RPL38, CCT4, CHAC1, RPL27A, H2AZ1, CSNK1A1,
NBPF1, ITPR1, RPL37, RAF1, POLR2C, THOC1, TXNDC15, ADPRS, SPPL2B, LSM7, XRCC2, SOX4, VPS52, RPS18, SUMF1, MRPL15, MED18, LRRC37A3, UBL7, SNRPB, TMSB10, VAMP1, PSMC6, LUC7L3, NOL11,
CNBP, NOTCH2, RPS14, MTPAP, CDKAL1, RPS4X, PEX3, ADAT2, SLC38A2, MYH7B, GSS, EIF2B5, USP31, RNF19B, VPS72, PNP, NSFL1C, NDUFAF5, ESF1, DPY19L4, IFRD1, SPC24, GLUL, TUBGCP3, EMC4,
COMMD9, ZWINT, RRP1B, HSF2BP, PARK7, NOB1, KNSTRN, RPS2, BUB1, SLC25A51, WDR36, CTSC, STAT1, SNRPD1, LSM8, TEFM, KDM2A, NFAT5, GPATCH4, BPGM, MTERF1, GEMIN7, ZMPSTE24, GPN1, CCDC121,
MRPL3, CDK5RAP2, POLR2J, TUBD1, SQSTM1, RPS6KB1, NDUFA12, TOMM40L, RPS16, PPP6R1, KLF6, HNRNPAB, AP5Z1, SSNA1, EIF3A, ANAPC2, ASH2L, RPL11, AZIN1, UMPS, TRPM7, RPS23, KNTC1, ATP6AP1L, AQR,
LRRC47, ACYP2, H3C12, MRPS35, COPS7B, FAM133B, ANKRD31, DDX5, ARPC1A, UBA2, MYC, POLR3D, MRPL45, COQ9, CIAPIN1, RPS26, CITED2, CEP20, RPL17-C18orf32, RPL17, H4C13, RPL37A, THOC5, RPL12, LRSAM1,
TMEM242, TMCO1, RMI1, P4HB, HNRNPK, YWHAH, DBF4B, ZNF148, PSMD5, ALKBH3, MED17, ATF4, CETN3, RPL23A, INTS2, BAX, ALG1, SAXO1, RRAGA, DLAT, RAD9A, NIPBL, DUSP5, RPTOR, SPNS1,
RACGAP1, GMFB, COA1, MAGOHB, EEF1AKMT4-ECE2, EEF1AKMT4, ALG3, GABPB2, AMDHD2, SBNO2, EID1, DYNLT2B, DYNLL2, RAD23A, TSLIG3B, MFF, RBM14-RBM4, RBM14, VAMP4, SLC16A7, PFKFB3, KLHL7, ATP6V0D1, MRPS14, KLHL6,
KHDC4, UTP11, IFT56, ACAD9, PPDPF, UBE2D3, SEC62, BLOC1S6, TBL3, NOTCH1, DPY30, TMEM68, TGS1, STAU1, RETSAT, ACBD6, PTPA, H4C6, ERLIN1, CRAT, RPRD2, HNRNPDL, TAOK1, USO1, BZW2,
ANKMY2, MATR3, MAML1, FBXO38, DDX19A, ZNF425, ZNF398, RPL32, WWP2, UBA52, RBM22, COX10, MEAF6, TRMT44, ACOX3, KLHL12, VMA12, POLDIP2, BNIP1, TNRC6B, DDX47, ATP6V1G1, TYW3, SLC39A13, PPIA,
CRYZ, PUM3, SRRT, CARD8, WDR33, MAK16, PMPCB, NUP205, GDF5, DEDD, CTNNB1, CEP250, EIF4G2, PNRC2, LRCH3, IFNAR1, EIF4G1, NR1H2, NDUFB1, MTREX, DHX29, CPSF2, SUGCT, MPLKIP, B4GALT3,
MRPS9, METTL18, FIRRM, DNA2, PTCD2, PTBP1, MRPS27, AHCY, NFX1, MAP2K7, POLR2H, MED23, ZCCHC10, PSPC1, ITFG2, KATNBL1, RAB7A, PSMB6, TSEN15, TNFSF9, PHF21B, IPO9, DMAP1, YEATS4, SNRNP70,
EIF3D, ZNF92, NAGPA, CDK19, TSSC4, SZRD1, COIL, SLFN11, ZNF627, NUP62, IL4I1, HSPA5, ATF5, ZNF256, DSTYK, ZNF589, NDUFS7, MAD2L1BP, RPL8, ATF6, ZWILCH, RPL4, KIF2C, HSPA1B, DDX27,
CKLF-CMTM1, CKLF, ANKRD17, GRPEL2, NOTCH2NLA, HNRNPA1, CLK1, CBX5, MED28, FOXRED2, RAMAC, MYBBP1A, HEXIM2, BUD13, ZNF397, TDP2, ACOT13, TSR1, TCF19, SGSM2, SECISBP2L, MPHOSPH10, MCEE, H3C13, CCHCR1,
AP2B1, RFX3, IPO11, SNX18, GPATCH1, FOXJ3, AMACR, DDIT4, DCAF8, TUBA1A, TSPYL4, DSE, CREBL2, NUP160, CREM, COMMD2, ZNF408, SLC24A1, INTS14, ARHGAP1, MCRS1, ZNF675, UBE2Q1, TAX1BP3, EMC6,
ALG10, SDHAF2, CPSF7, VPS4B, VTA1, SPTLC1, NMBR, STRIP1, SPRYD4, ATP5MF-PTCD1, ATP5MF, TMEM41A, NUTM1, NOP10, ZNF414, RANBP2, SLC71A1, LSM14A, DHPS, MBNL1, UBXN7, U2SURP, PTGES3, ZER1, TRMT10C,
RPS13, ATP5MC2, DMTF1, BBS1, ZC3HC1, TRMT61B, FTH1, TMEM128, PAFAH2, GORAB, SLIRP, PSMD2, POLR1H, ALKBH1, NDRG1, H2AC4, YIPF2, TIMM29, ID3, SENP1, PFKM, FASTKD2, KAT5, ZCCHC3, FANCD2,
NCSTN, COPA, COA6, HMGCL, EIF3L, ANKRD54, SLX4IP, NIP7, COG8, WDR5B, DDX18, COX7A2, INTS15, PKD2L2, METTL2B, WIZ, HSP90AA1, IGF2R, EIF2B3, TOP3B, AFG2B, GATM, IPO8, TIGD1, MCM5,
EIF4E2, DUSP2, C17orf75, NPRL3, HARS2, HARS1, TM2D1, ING1, CORO1C, CCDC59, ARFGEF2, MRPL58, H2BC10, DCAF10, CCDC7, PRMT2, KAT7, KPNA5, MRPL44, RBBP5, MT2A, MRFAP1, UTP25, POMZP3, LAS1L,
USP47, HNRNPM, TEX30, RHOT2, INTS4, FRA10AC1, ARL14EP, FEM1B, ADIPOR2, ZNF79, HNRNPU, NMNAT1, NCBP2AS2, NCBP2, LZIC, AP3B1, TSPAN10, NPLOC4, NEURL2, CTSA, ANO10, ABHD5, PSMD8, PLPBP, DYNC2I2,
BLOC1S2, ZBTB45, SCML1, RIMOC1, BRF2, RMDN3, RANBP6, CBX4, PCIF1, CCDC125, PHF12, RPS24, DBT, EIF3H, UBXN8, SERINC5, STX16, PEPD, GPX1, RNF220, NDUFA9, AP3S1, AKAP3, RPL36A-HNRNPH2, RPL36A,
BTK, WIPI2, PEX12, DDX17, AKR1A1, UBB, EEF2, CCZ1B, TMEM259, SINHCAF, MDN1, MDM4, GTF2A1, DAGLB, BCL2L13, NT5C3A, NSRP1, NCOA5, MYL6, METTL23, JMJD6, H4C16, GPATCH3, PNPLA2, WDCP,
TSG101, TMEM138, SEC61G, PAXBP1, CYB561A3, RBSN, NACA, RPSA, VCPKMT, URI1, TMEM14B, MRPS33, RPL14, PPWD1, CENPK, ARHGAP11A-SCG5, ARHGAP11A, RPS29, HBS1L, PABIR1, RPL35, ARPC5L, SMG5, NOP58, CCDC43
